mismatch base pair DNA N-glycosylase activity
Candida parapsilosis CDC317, Gene Ontology annotations

Catalysis of the removal of single bases present in mismatches by the cleavage the N-C1' glycosidic bond between the target damaged DNA base and the deoxyribose sugar. The reaction releases a free base and leaves an apurinic/apyrimidinic (AP) site.

Identifier: GO:0000700
Parent terms: is a DNA N-glycosylase activity
Aspect: molecular function
Evidence codes: IEA electronic annotation

Genes annotated directly (2):
- CPAR2_101630 (mismatch-specific DNA-glycosylase): enables, IEA
- CPAR2_206120 (uncharacterized protein): enables, IEA
